Organism: Schizosaccharomyces pombe
Source: PomBase single-locus phenotype annotations

Genes whose perturbation gives this phenotype (1):
- hht3 (histone H3 h3.3): hht3-K9R (amino_acid_mutation, Not assayed or wild type, Chromatin immunoprecipitation experiment) PMID:38479839

Phenotype: abolished histone H3-K9 trimethylation at centromere central core during vegetative growth
A cellular process phenotype observed in the vegetative growth phase of the life cycle in which the trimethylation of lysine at position 9 of histone H3 in the centromere central core is abolished.
Identifier: FYPO:0008188
Parent terms: is a abolished histone H3-K9 trimethylation at centromere during vegetative growth
